# retinal cone cell, eye

Organism: Homo sapiens
Source: Human Reference Atlas ASCT+B tables
Organ: eye
References: https://doi.org/10.1016/j.ophtha.2017.09.016; https://doi.org/10.1016/j.exer.2016.01.002

Gene markers (9):
ARR3, GNAT2, GNGT2, GUCA1A, OPN1LW, OPN1MW, OPN1SW, PDE6H, RCVRN

Protein markers (6):
- Arrestin-C
- Guanine nucleotide-binding protein G(I)/G(S)/G(T) subunit beta-3
- opsin 1, long wave sensitive
- opsin 1, medium wave sensitive
- opsin 1, short wave sensitive
- phosducin

Located in: outer nuclear layer
